Organism: Aspergillus nidulans FGSC A4
Source: Gene Ontology annotations
Aspect: biological process
Evidence codes: IEA electronic annotation

Genes annotated directly (2):
- ANIA_03413 (40S ribosomal protein uS5): involved in, IEA
- rmt2 (protein-arginine N5-methyltransferase): involved in, IEA

GO term: positive regulation of translational fidelity
Any process that increases the ability of the translational apparatus to interpret the genetic code.
Identifier: GO:0045903
Synonyms: up regulation of translational fidelity; up-regulation of translational fidelity; upregulation of translational fidelity
Parent terms: is a regulation of translational fidelity; is a positive regulation of translation
